Organism: Mus musculus
Source: singleCellBase
Tissue: Brain

Markers, PMID 30096314 (2):
- Il33 (interleukin 33)
- Ptgds (prostaglandin D2 synthase (brain))

Markers, PMID 31447324 (2):
Lum, Pdgfra

Markers, PMID 31551601 (3):
Gja1, Pdgfra, Slc6a13

Markers, PMID 32109414 (1):
Slc6a13

Markers, PMID 32650816 (1):
Rgs5

Cell type: Vascular leptomeningeal cells, Brain
Papers: Molecular Architecture of the Mouse Nervous System | Glucose-Dependent Insulinotropic Polypeptide Receptor-Expressing Cells in the Hypothalamus Regulate Food Intake | Single-cell transcriptomic profiling of the aging Mouse brain | Caloric Restriction Reprograms the Single-Cell Transcriptional Landscape of Rattus Norvegicus Aging | DISC:a highly scalable and accurate inference of gene expression and structure for single-cell transcriptomes using semi-supervised deep learning
